Organism: Homo sapiens
Source: Alliance of Genome Resources disease annotations
Evidence codes: IAGP association of genotype and phenotype; IDA direct assay; IEA electronic annotation; IEP expression pattern

Associated genes (29):
- BDKRB1 (bradykinin receptor B1): implicated via orthology, IEA based on Bdkrb1 (Rno)
- CCL2 (C-C motif chemokine ligand 2): implicated via orthology, IEA based on Ccl2 (Rno)
- CD28 (CD28 molecule): marker, IEP PMID:15504310
- CD40LG (CD40 ligand): marker, IEP PMID:14963650
- CXCL12 (C-X-C motif chemokine ligand 12): implicated, IAGP PMID:16723689
- F3 (coagulation factor III, tissue factor): marker, IEP PMID:9285207; IEP PMID:16371118
- FAS (Fas cell surface death receptor): marker, IEP PMID:15803113
- FASLG (Fas ligand): marker, IEP PMID:15803113
- FN1 (fibronectin 1): implicated via orthology, IEA based on Fn1 (Rno)
- GCH1 (GTP cyclohydrolase 1): implicated, IAGP PMID:19515581
- GP1BA (glycoprotein Ib platelet subunit alpha): marker, IEP PMID:21411989
- GPX1 (glutathione peroxidase 1): marker, IEP PMID:16338763
- GSR (glutathione-disulfide reductase): marker, IEP PMID:16338763
- HLA-DRB1 (major histocompatibility complex, class II, DR beta 1): implicated, IAGP PMID:23376458
- ICAM1 (intercellular adhesion molecule 1): implicated via orthology, IEA based on Icam1 (Rno)
- IGFBP1 (insulin like growth factor binding protein 1): implicated, IAGP PMID:16306374
- ITGAM (integrin subunit alpha M): marker, IEP PMID:18496641
- MMP14 (matrix metallopeptidase 14): marker, IEP PMID:12477149
- NOS2 (nitric oxide synthase 2): implicated via orthology, IEA based on Nos2 (Rno)
- NOS3 (nitric oxide synthase 3): marker via orthology, IEA based on Nos3 (Rno)
- PLAT (plasminogen activator, tissue type): implicated, IDA PMID:18945481
- PON1 (paraoxonase 1): implicated, IAGP PMID:17949258
- PTK2B (protein tyrosine kinase 2 beta): implicated via orthology, IEA based on Ptk2b (Rno)
- RBP4 (retinol binding protein 4): marker, IEP PMID:33294897
- SERPINE1 (serpin family E member 1): implicated, IAGP PMID:9844142
- SOD1 (superoxide dismutase 1): marker, IEP PMID:16338763
- SPARC (secreted protein acidic and cysteine rich): marker via orthology, IEA based on Sparc (Rno)
- TNF (tumor necrosis factor): implicated, IAGP PMID:18575614
- VEGFA (vascular endothelial growth factor A): implicated, IAGP | marker via orthology, IEA based on Vegfa (Rno)

Associated genes: implicated, IAGP (4):
- ACE (angiotensin I converting enzyme)
- EPO (erythropoietin)
- IL1RN (interleukin 1 receptor antagonist)
- SOD2 (superoxide dismutase 2)

Further genes annotated to more specific terms (143):
A2M, ACE2, ACP1, ADAMTS9-AS2, ADIPOQ, ADM, ADRB3, AGER, AGT, AKR1B1, AKT1, ALDH3B1, ALDH3B2, ANG, ANGPT1, ANGPT2, AOC3, APOA4, APOB, APOC3, APOE, APOH, AQP4, ATG7, BCOR,
BDNF, BECN1, CALD1, CALU, CASP3, CASP9, CAT, CCL5, CCN1, CCN2, CD34, CD59, CDKAL1, CFB, CFH, CLDN1, CLU, COL5A2, COL6A3, CORO1C, CRP, CXCL10, CYBA, DLL4, EDN1,
EGFR, ELN, ELOVL4, ENG, ENPP2, EP300, F13A1, F7, FGF2, FLT1, FUCA1, GAPDH, GC, GGT1, GH1, GLO1, GLUL, GSTM1, GSTT1, HFE, HGF, HIF1A, HLA-B, HLA-DQB1, HRAS,
IGF1, IGF1R, IL10, IL18, IL1A, IL1B, IL6, IL6R, INS, INSR, IREB2, ITGA2, ITGA4, ITGB3, KCNJ10, KDM1A, KEAP1, LTA, MAP3K8, MESP1, MFN2, MIR21, MIR320A, MIR423, MIR499A,
MMP2, MMP9, MTHFR, MYSM1, NFE2L2, NGF, NOS1, NPPA, NPR3, NR3C1, NUTF2, OCLN, PDGFB, PDGFRB, PDX1, PF4, PF4V1, PGF, PIK3CG, PLK4, PPARG, PPARGC1A, PTEN, PTPN1, RETN,
ROBO1, SERPINA4, SERPINF1, SGF29, SLIT2, SOD3, SRSF6, THBS1, TIMM44, TLR4, UTS2, VCAM1, VDR, VPS26A, VTN, VWF, WFS1, XRCC1

Disease: diabetic angiopathy
A peripheral vascular disease that is characterized by narrowing of the arteries as a complication arising from chronic diabetes.
Identifier: DOID:11713
Synonyms: diabetic angiopathies; diabetic microangiopathies; Diabetic Microangiopathy; diabetic peripheral angiopathy; diabetic vascular complication; diabetic vascular complications
Parent terms: is a peripheral vascular disease; is a Diabetes Complications; is a type 2 diabetes mellitus
Child terms with annotated genes: diabetic retinopathy (159)
